# spondylolysis

Organism: Homo sapiens
Source: Rat Genome Database disease ontology annotations
Evidence codes: IAGP association of genotype and phenotype

A bone structure disease that involves a defect located in lumbar vertebral column.

Genes annotated directly (4):
- SETBP1 (SET binding protein 1): IAGP from ClinVar PMID:28492532
- PIEZO2 (piezo type mechanosensitive ion channel component 2): IAGP from ClinVar PMID:25741868
- SLC26A2 (solute carrier family 26 member 2): IAGP PMID:26077908
- SPOP (speckle type BTB/POZ protein): IAGP from ClinVar PMID:25741868

Identifier: DOID:2300
Synonyms: Spondylolyses
Parent terms: is a bone structure disease; is a spondylosis
Child terms with annotated genes: spondylolisthesis (1)
